Organism: Homo sapiens
Source: Harmonizome dataset Reactome Pathways 2014
Set type: pathway

Genes (15):
CCNB1, CDK1, CNEP1R1, CTDNEP1, EMD, LEMD2, LEMD3, LMNA, LMNB1, LPIN1, LPIN2, LPIN3, PRKCA, PRKCB, TMPO

Gene set: Depolymerisation of the Nuclear Lamina
Link: http://www.reactome.org/PathwayBrowser/#/R-HSA-4419969
